protein transport along microtubule to kinetochore
Candida albicans SC5314, Gene Ontology annotations

Any process in which a protein is transported to the kinetochore along a microtubule.

Identifier: GO:0140210
Parent terms: is a protein localization to kinetochore; is a establishment of protein localization to chromosome; is a protein transport along microtubule
Aspect: biological process
Evidence codes: IEA electronic annotation

Genes annotated directly (1):
- STU2: acts upstream of or within, IEA
